PD243590
Homo sapiens, Probes & Drugs

Targets (6):
- KDM3A (lysine demethylase 3A): biochemical pActivity 4.58
- KDM4A (lysine demethylase 4A): biochemical pActivity 5.77
- KDM4B (lysine demethylase 4B): cellular pActivity 6.0
- KDM4C (lysine demethylase 4C): biochemical pActivity 5.7
- KDM5B (lysine demethylase 5B): biochemical pActivity 5.89
- KDM5C (lysine demethylase 5C): biochemical pActivity 5.7
